functional analysis
Homo sapiens, Enrichr library Enrichr Users Contributed Lists 2020

Set type: gene lists contributed by users
Resource: https://maayanlab.cloud/Enrichr

Genes (85):
CHEK2 POLR1D LCE1C HDGF PAK6 SPTB FAM117A ZER1 SFRP2 ZNF296 CDC34 PNPLA2 SLC25A39 ASCC2 RAD23A BLVRB SLC6A8 ST6GALNAC4 ABHD3 FIS1 SIAH2 TFDP3 RANBP10 BUB1B-PAK6 TFDP1
ANKRD9 LYL1 TTC23 ANKH EIF2AK1 BSG GPR146 HAGH LCE1B GMPR TCF3 SLC38A5 HEPACAM2 RUNDC3A MCOLN1 PHOSPHO1 PRDX2 OSBP2 HPS1 ADIPOR1 DOK5 MAF1 TMCC2 HMBS DPM2
DNAJB2 SLC25A37 MARK3 U2AF1L4 FKBP8 KIAA1549 RNF10 POLL ITGAV LRRC18 BCL2L1 PHKA1 GYPC RANGAP1 FZR1 KCNE2 NAPG AP2A1 RILP RNF123 AK1 SLC1A5 OR2W3 TERT WDR45
RNF187 HSPB1 LCE1E GRINA KLF1 SH3GL1 AP2M1 LCE1F MXD4 GATA1
